Organism: Homo sapiens
Source: Enrichr library PhenGenI Association 2021
Set type: genes mapped to variants associated with a trait
Resource: https://www.ncbi.nlm.nih.gov/gap/phegeni

Genes (15):
- XKR9 (XK related 9)
- THRB (thyroid hormone receptor beta)
- BCAT1 (branched chain amino acid transaminase 1)
- LINC01060 (long independently transcribed non-coding RNA 1060)
- RPL7AP57 (ribosomal protein L7a pseudogene 57)
- HSPA8P12 (heat shock protein family A (Hsp70) member 8 pseudogene 12)
- OSBPL9P3 (oxysterol binding protein like 9 pseudogene 3)
- NPY1R (neuropeptide Y receptor Y1)
- DLGAP1-AS4 (DLGAP1 antisense RNA 4)
- SLC39A8 (solute carrier family 39 member 8)
- ATP6V1B2 (ATPase H+ transporting V1 subunit B2)
- SUCO (SUN domain containing ossification factor)
- DLGAP1 (DLG associated protein 1)
- MBP (myelin basic protein)
- PSD3 (pleckstrin and Sec7 domain containing 3)

Gene set: Cadmium
